microRNA set: RGMB
Species: Homo sapiens
Database: miEAA, NPInter mature

microRNAs (37):
hsa-miR-195-3p, hsa-miR-548n, hsa-miR-3133, hsa-miR-144-3p, hsa-miR-656-3p, hsa-miR-619-3p, hsa-miR-3153, hsa-miR-3120-3p, hsa-miR-27b-3p, hsa-miR-222-3p, hsa-miR-146b-3p, hsa-miR-16-2-3p, hsa-miR-34c-3p, hsa-miR-19b-1-5p, hsa-miR-582-3p, hsa-miR-612, hsa-miR-1236-3p, hsa-miR-3065-3p, hsa-miR-597-5p, hsa-miR-338-3p, hsa-miR-187-3p, hsa-miR-449b-3p, hsa-miR-570-3p, hsa-miR-130a-3p, hsa-miR-448,
hsa-miR-130b-3p, hsa-miR-23a-3p, hsa-miR-449a, hsa-miR-146a-3p, hsa-miR-34a-3p, hsa-miR-4254, hsa-miR-19a-3p, hsa-miR-425-3p, hsa-miR-877-3p, hsa-miR-888-3p, hsa-miR-132-3p, hsa-miR-1285-3p
